Disease: dentin dysplasia type IA
Species: Homo sapiens
Database: Rat Genome Database disease ontology annotations
Description: A dentin dysplasia characterized by oligodontia, microdontia with very globular and malformed teeth and incisal notches, taurodontism of the molar teeth, and short roots that has material basis in homozygous mutation in the SMOC2 gene on chromosome 6q27.
Identifier: DOID:0070704
Synonyms: atypical dentin dysplasia due to SMOC2 deficiency; DENTIN DYSPLASIA, SHIELDS TYPE I; dentin dysplasia type 1; dentin dysplasia type I; DENTIN DYSPLASIA, TYPE IA; dentin dysplasia type I, with extreme microdontia and misshapen teeth
Parent terms: is a autosomal recessive disease; is a dentin dysplasia
Evidence codes: EXP inferred from experiment; IAGP association of genotype and phenotype

Genes annotated directly (1):
- SMOC2 (SPARC related modular calcium binding 2): EXP from CTD; IAGP from ClinVar; IAGP from OMIM; 2 more
